bounding membrane of organelle
Homo sapiens, Harmonizome dataset GO Cellular Component Annotations 2025

The lipid bilayer that forms the outer-most layer of an organelle. (Gene Ontology, GO_0098588)

Link: http://amigo.geneontology.org/amigo/term/GO:0098588
Set type: cellular component
Association: gene-cellular component associations from curated gene annotations
Measurement: association by literature curation

Genes (882):
MBTPS2, B4GALT7, AP3D1, OSBP, RAB23, SELL, FKRP, RFFL, B3GALNT1, MOSMO, RAB8A, STEAP4, TFRC, XYLT2, ENTPD4, TF, CHPF2, TLR3, LAMTOR2, VPS4A, GOLGA8B, NCAM1, FUT7, SEC14L3, ST6GAL2,
ZDHHC11, SHANK3, RPS27A, VPS13B, PALS1, WDR83, VTI1A, GORASP2, BOK, AP2S1, IFT20, AQP2, CD55, LMAN1, COG4, GPSM1, VPS35, HRAS, TMEM165, FAIM2, VPS11, SACM1L, SLC35B3, SLC35D2, C6orf89,
ANKFY1, CTSZ, PAQR4, POMGNT1, BBS1, PTGES2, BET1L, CR1, CLCN5, TICAM1, RAB31, AP1M1, GBP2, CTSC, FUT9, RAB15, LYSMD3, SCFD1, MRC1, APH1B, TVP23C-CDRT4, WNT4, PDGFA, MSR1, HHIP,
STX6, ATP6V0A1, RAB18, B3GAT2, NRAS, B3GAT3, TTYH1, GFY, GALNT1, B4GALT1, SLC35B1, SLC30A2, CXCR2, TMEM38A, AP1B1, SGMS2, SLC15A3, MOGAT3, RAB11FIP3, VPS18, RAB6B, RAB10, PDGFD, RAB33B, RAB7A,
FABP5, GNAI3, CACNG2, SLC2A1, NOS1AP, TBC1D20, ARHGAP26, ST6GALNAC4, SIGLEC9, SPRING1, SLC36A4, B3GALNT2, A4GNT, YIF1B, SCAMP5, ADRB2, VPS45, HBEGF, COG5, HS6ST2, WDR24, MCFD2, HFE, ATP6V1F, ZDHHC7,
ZDHHC17, TTC8, DBH, C1D, COPZ1, EVC2, GOLPH3L, CASQ2, NLRP3, COPB1, VPS41, ITPR2, ABCA2, COL7A1, VAPA, CSGALNACT1, SCARB1, SNAP29, ST3GAL2, DHRS7C, SLC36A3, SLC35A4, DYNC1LI1, PKD1, ITPR3,
VPS13A, COG8, ST6GALNAC5, BBS5, PIKFYVE, NOTCH1, F8, CHST4, TCTN3, GLG1, ANPEP, CFTR, SSTR3, IRAK2, CHST15, ERBB2, MAN1C1, GPHRA, SEC14L2, PLA2G4A, GJA1, CD93, CTSD, WDR44, WNT7A,
NDUFA2, RAB30, IQGAP1, RAB8B, FAM20C, GNPTAB, GALNT15, FLT3, GALNT3, NOTCH4, LDLR, COG3, ST3GAL1, ZDHHC8, DNM2, SLC2A3, TMBIM1, PLPP3, SLC35A1, PITPNB, CHST1, AZIN2, TMEM175, HLA-E, SORT1,
ATP6V0D1, CALR, B4GALT4, HUWE1, TMEM67, COPE, TAB3, SGMS1, SPPL3, SCG3, GOPC, COPA, MAN1A2, SREBF1, ARHGAP10, TLR2, ST3GAL4, DRD1, MYMK, WNT7B, SCARF1, F5, RYR3, OCA2, RAB41,
DRD2, RYR1, APOO, UBIAD1, VPS37B, CSGALNACT2, HSD3B2, ATF6, PMEL, ATAD3B, VAMP2, CHORDC1, EMC6, LAMP5, ERGIC3, ANTXR1, B3GNT3, CAMK2G, WASL, FKBP1C, REP15, IQGAP2, SCAP, HLA-DQA2, SLC35A5,
STEAP3, SURF4, TMEM38B, SLC48A1, RAP1A, FIG4, COPG2, CREB3L4, MAP3K7, EXT1, CAMK2D, SLC18B1, SERPINB10, GGA3, CSNK1D, TRDN, CASQ1, ADCY8, STRIT1, B3GALT1, AP2A1, APPL2, CD63, MACO1, HPD,
ZDHHC13, BLZF1, RHOG, HYAL2, GRIA2, EFCAB7, ITM2B, B4GAT1, TMED7-TICAM2, SCNN1A, TAB1, RTN1, COG6, RAB5B, ABO, VAMP4, MGAT4B, HLA-DQA1, FOLR2, SLC18A2, DCSTAMP, SEPTIN2, TCIRG1, DSEL, FPR1,
NOTCH2, MYCBP2, GPR108, B3GALT4, MGAT5, RAB3A, SLC33A1, SERPINB6, VMA12, BBIP1, KDELR3, HSD3B1, IRAG1, MDM2, VAC14, CRACR2A, RAB9B, HLA-C, ABHD17C, NDST1, SLC11A1, CLCN6, GRINA, GRM6, CNGB1,
EEF1AKMT4-ECE2, AP1S3, PCSK7, LLGL1, CSF3R, B3GNT2, HLA-DRA, HS6ST1, TMED3, AP2M1, GAL3ST1, WNT5B, B4GALT2, HLA-B, CHERP, GOLGB1, INS, PCSK4, FKBP1A, MYO1B, ADAM17, STIM1, PLEKHA8, GOLGA3, CLCN3,
ALDH3B1, ENTPD7, B2M, ZDHHC15, ITGB1, ARL13B, ERGIC1, MAN1A1, SNX1, GPR88, YIF1A, ST8SIA1, SAMD8, BBS2, WDR59, CHSY3, CSPG5, DOP1B, ORMDL3, COG2, PLN, CHST9, RAB33A, COG7, MARCO,
AP1M2, PGAP4, B3GNT4, B3GALT5, HLA-DRB4, GPR157, SIGLEC5, BBS9, RAB6A, GOLGA7, GOSR1, TLR7, CACNG3, LOC124905743, ST3GAL3, RNF121, NMNAT2, SLC18A1, ARL13A, GOLIM4, TRAF6, GALNT2, B4GALNT2, SLC30A4, FKTN,
CD36, ABCG4, ATP6V1D, ABCA6, KIF13A, KLHL41, PAQR3, MRLN, SNF8, FUT1, RAB5A, ATP6AP2, ITGAX, RHOQ, MVB12A, SPPL2B, NPRL2, CD44, WNT1, CHST10, FKBP1B, RHOA, CHSY1, MOGAT1, CNIH3,
GGA2, ZDHHC20, CD163, NOSTRIN, ZC3H12A, BBS7, CNIH1, NCKAP1L, TVP23A, VPS37A, C1GALT1C1, GCNT1, VPS28, DOK3, B4GALT6, SLC9A7, COG1, MOGAT2, IL17RD, TYRP1, CD58, UBC, CDC42, CHST6, SLC35A2,
RAB39A, TAPBP, GALNT12, LMAN2L, ARF3, DMTN, ABHD17A, IRGM, ARHGAP1, PLD3, UVRAG, CAMK2B, WSCD1, ATP6V0C, RAB2B, SLC11A2, PI4KA, PICK1, CACNG8, ZDHHC19, TPTE2, ATP6V0A4, RGPD1, EHD3, XYLT1,
UGCG, MOXD1, SLC30A5, CNIH2, PMEPA1, GABARAPL2, B3GAT1, FUT2, B3GALT2, ATP6V0D2, ST8SIA2, CHST14, GOSR2, YKT6, B4GALT5, LY96, AP1S1, CHST13, MBTPS1, TNFRSF1A, ARRB1, SYT4, ASPH, OPTN, CHST12,
ATP6V1A, B3GNT5, PECAM1, PI4K2A, CLN3, ARFGEF1, ARFGAP1, ATP6V0A2, PKD1L1, VPS16, RHOBTB2, NCF4, SREBF2, PGAP2, ACER3, GALNT6, PTPRN2, SNX2, GCNT4, MICAL1, SLN, AGPAT3, PSENEN, LFNG, INSR,
TCTN2, RIC1, B3GALT6, CHPT1, UBA1, SH3GL2, ARF4, RAB36, AP2B1, COPB2, ST6GAL1, VPS25, LAMP1, ULK1, ABCB6, CHMP6, DIAPH1, CABP1, SORL1, GLIPR2, ACAP2, RAB2A, TMEM231, CUX1, NDST2,
IGF2R, PLEKHM2, COPG1, DMPK, B4GALNT1, RAB1B, DNAJC13, GCNT3, UBB, STX17, RHOD, TYROBP, TRIP11, VPS33B, BBS4, ST8SIA6, RAB35, CHST7, GALNT18, ATP6V0E1, RNF183, CREB3L3, ST8SIA5, UNC93B1, HS3ST5,
ST3GAL5, RYR2, SHANK2, IFT27, IRF7, SLC35A3, SLC35B4, TMEM179B, CHST11, PCSK5, SVIP, IER3IP1, ST6GALNAC2, TMED2, RBSN, VPS37C, FURIN, WNT3, ST6GALNAC6, AP2A2, GALNT8, UNC50, EBAG9, HLA-F, HLA-DRB3,
HLA-DQB2, MAN2A1, SNX17, DSE, BACE1, LGALS3, TMEM108, LALBA, HS3ST6, CHST8, RNASE1, SLC30A7, MVB12B, ST6GALNAC1, UXS1, ATP2A1, CASK, BSG, MMD2, GALNT14, TPCN2, ST8SIA4, GGA1, LAMTOR3, CD74,
SLC39A13, VPS33A, GALNT10, ICA1, SLC9A8, CHST3, P2RX1, ARMH3, ANTXR2, FUT3, TPST2, VPS26A, GRIA4, SMOX, WDR91, CORO1C, ATP2C1, PLEKHF1, ATP6V0B, MARCHF2, WNT6, NAT8, VAMP7, CLEC4C, STX16,
HVCN1, TRAPPC3, ARCN1, CHST5, RAB24, PROS1, CLCN4, NTRK1, GOLGA2, RNF144A, ARRB2, NOTCH3, POC1B-GALNT4, RHBDF1, ZDHHC2, EHD2, STAB1, VPS37D, ATF6B, RNF175, IRAK1, HLA-DRB5, AP1G2, RHOF, TLR4,
APH1A, ST3GAL6, STAB2, SLC30A8, TGFA, MALL, GRIA3, TMED9, B4GALT3, SLC36A2, TPCN1, LDLRAD4, FCGR2A, ABCA12, SPPL2C, AP1G1, SLC26A9, TMEM17, RIPK1, TBC1D5, FFAR4, CYTH3, ARFIP1, TMEM109, ATP6V0E2,
PTPRC, LILRA6, KDELR2, DIPK2A, RAB26, APPL1, VPS39, NOSIP, VAMP8, MANEA, CXCR1, B3GNT6, GALNT9, CYTH2, CAMK2A, SNX16, PDGFC, ABCA13, CHST2, IRAK4, SERPINA1, SLC36A1, UBA52, B3GNT9, BET1,
HLA-DPA1, PIP5K1C, UBAP1, AREG, ADGRE5, QSOX1, CHPF, GBA2, TVP23B, PLEKHA3, HS3ST3A1, ZDHHC21, SLC35B2, STING1, ACE2, CA4, RHOB, STX5, SEC22B, EGFR, TMED7, FUT8, EXOC3, TRIM23, GORASP1,
MFSD8, TMEM184A, VPS4B, EHD1, CD59, ITPR1, TEX261, RET, PYCARD, ATP2C2, GALNT5, ATP2A3, NANOS3, COLEC12, ZDHHC5, C1GALT1, QSOX2, NCSTN, CAV1, SNX3, CNGA2, MGAT4C, USO1, WSCD2, WHAMM,
EVC, PTCH1, TMED10, ARF1, PTAFR, RNASEK, TSG101, MGAT4A, SIRPB1, CD177, CCR5AS, MYD88, COPZ2, GALNT11, FUT5, ARFGEF2, PDGFB, WNT5A, CNGA4, RAB11A, AP1S2, MCOLN1, SLA2, FTCD, WDR81,
ZDHHC3, HLA-DRB1, STEAP2, RHOU, LMAN1L, HS3ST2, RAB4B, MAN2A2, TMEM115, ATP6AP1, LYN, ECE1, TPST1, SPPL2A, LARGE1, FUT4, TLR9, RNF125, TOM1, ZDHHC9, RHOBTB1, ASAP1, B3GNT8, MTMR4, HLA-A,
CASD1, HS2ST1, ATP2A2, C5AR1, TM6SF2, WIPI1, UST, TEPSIN, A4GALT, WLS, RAB1A, HS3ST3B1, ST8SIA3, EXT2, TRAPPC3L, FUT6, PI4K2B, CYTH4, TAB2, CHMP1B, B3GNT7, ATG9A, ATP7B, SLC35C1, WNT3A,
NAA60, ADGRE3, SYS1, TLR8, ACER2, ATG9B, ZDHHC12, HLA-G, RER1, CYTH1, HACE1, GBP5, ABHD17B, ST6GALNAC3, CACNG4, KDELR1, DRD5, MMP12, ACBD3, LMAN2, PI4KB, SCARB2, ATP6V1H, LOC107985101, MAPK8IP3,
TRAF3, FRMPD3, CD9, LARGE2, GRIA1, APOB, GPR161
